Set: map3k4
Species: Homo sapiens
Database: Harmonizome dataset GeneRIF Biological Term Annotations
Description: mitogen-activated protein kinase kinase kinase 4. The central core of each mitogen-activated protein kinase (MAPK) pathway is a conserved cascade of 3 protein kinases: an activated MAPK kinase kinase (MAPKKK) phosphorylates and activates a specific MAPK kinase (MAPKK), which then activates a specific MAPK. While the ERK MAPKs are activated by mitogenic stimulation, the CSBP2 and JNK MAPKs are activated by environmental stresses such as osmotic shock, UV irradiation, wound stress, and inflammatory factors. This gene encodes a MAPKKK, the MEKK4 protein, also called MTK1. This protein contains a protein kinase catalytic domain at the C terminus. The N-terminal nonkinase domain may contain a regulatory domain. Expression of MEKK4 in mammalian cells activated the CSBP2 and JNK MAPK pathways, but not the ERK pathway. In vitro kinase studies indicated that recombinant MEKK4 can specifically phosphorylate and activate PRKMK6 and SERK1, MAPKKs that activate CSBP2 and JNK, respectively but cannot phosphorylate PRKMK1, an MAPKK that activates ERKs. MEKK4 is a major mediator of environmental stresses that activate the CSBP2 MAPK pathway, and a minor mediator of the JNK pathway. Several alternatively spliced transcripts encoding distinct isoforms have been described. [provided by RefSeq, May 2014] (NCBI Entrez Gene Database, 4216)
Set type: biological term
Association: gene-biological term associations from literature-supported statements describing functions of genes
Measurement: association by literature curation

Genes (8):
AKT2, CCNA1, DRD5, IL1A, MAP3K10, MAP3K4, NPY1R, TGFBR1
